# TG(20:5(5Z,8Z,11Z,14Z,17Z)/o-18:0/22:5(7Z,10Z,13Z,16Z,19Z))

Organism: Homo sapiens
Source: Harmonizome dataset HMDB Metabolites of Enzymes
Set type: metabolite
Association: protein-metabolite associations by manual literature curation
Measurement: association by literature curation

Genes (34):
APOA1 APOA4 APOA5 APOB APOC3 APOE CD36 CEL CES1 CETP CPT1A CPT1B CPT2 DGAT1 DGAT2 LIPA LIPC LIPE LIPF LIPG LPL MGLL MOGAT1 MOGAT2 MOGAT3
MTTP P4HB PLB1 PNLIP PNLIPRP1 PNLIPRP2 PNPLA3 PNPLA4 SLC27A1

Link: http://www.hmdb.ca/metabolites/HMDB55802
